# UGCAGUA

Organism: Gallus gallus
Source: miEAA, miRBase Seed family mature

microRNAs (1):
- gga-miR-6516-5p
